Organism: Danio rerio
Source: Alliance of Genome Resources disease annotations
Evidence codes: IEA electronic annotation

Associated genes (1):
- dmd (dystrophin): implicated via orthology, IEA based on DMD (Hsa)

Disease: dilated cardiomyopathy 3B
A dilated cardiomyopathy that has material basis in mutation in the dystrophin (DMD) gene encoding dystrophin on chromosome Xp21.
Identifier: DOID:0110461
Synonyms: CARDIOMYOPATHY, DILATED, X-LINKED; CMD3B; DMD-associated dilated cardiomyopathy; DMD-related dilated cardiomyopathy; XLCM; X-LINKED CARDIOMYOPATHIES
Parent terms: is a X-linked monogenic disease; is a dilated cardiomyopathy
